Organism: Homo sapiens
Source: miEAA, GO Annotations indirect mature

microRNAs (2):
hsa-miR-215-5p hsa-miR-192-5p

microRNA set: malonate catabolic process (GO:0090410)
